Organism: Mus musculus
Source: Gene Ontology annotations
Aspect: molecular function
Evidence codes: IBA biological aspect of ancestor; IDA direct assay; IEA electronic annotation; IMP mutant phenotype; ISO sequence orthology

Genes annotated directly (1):
- Gne (glucosamine (UDP-N-acetyl)-2-epimerase/N-acetylmannosamine kinase): enables, IDA PMID:10745088; IDA (occurs in cytosol) PMID:10745088; IMP PMID:11929971; IMP (part of biosynthetic process) PMID:17549255; 3 more

GO term: UDP-N-acetylglucosamine 2-epimerase activity
Catalysis of the reaction: UDP-N-acetyl-D-glucosamine = UDP-N-acetyl-D-mannosamine.
Identifier: GO:0008761
Parent terms: is a racemase and epimerase activity, acting on carbohydrates and derivatives
